Organism: Homo sapiens
Source: miEAA, NPInter mature

microRNAs (209):
hsa-miR-337-3p hsa-miR-519d-3p hsa-miR-3145-3p hsa-miR-1258 hsa-miR-1271-5p hsa-miR-130a-3p hsa-miR-494-3p hsa-miR-543 hsa-miR-3167 hsa-miR-93-3p hsa-miR-3074-3p hsa-miR-593-3p hsa-miR-373-3p hsa-miR-1284 hsa-miR-193a-3p hsa-miR-548v hsa-miR-3199 hsa-miR-144-3p hsa-miR-33a-3p hsa-miR-376c-3p hsa-miR-96-3p hsa-miR-513a-3p hsa-miR-200b-3p hsa-miR-32-3p hsa-miR-643
hsa-miR-520b-3p hsa-miR-4264 hsa-miR-1909-3p hsa-miR-655-3p hsa-miR-1277-3p hsa-miR-361-3p hsa-miR-4282 hsa-miR-142-3p hsa-miR-20a-3p hsa-miR-34c-3p hsa-miR-3126-3p hsa-miR-548c-3p hsa-miR-365a-3p hsa-miR-429 hsa-miR-654-3p hsa-miR-199b-3p hsa-miR-374b-3p hsa-miR-876-3p hsa-miR-27b-3p hsa-miR-374a-3p hsa-miR-4263 hsa-miR-548n hsa-miR-664a-3p hsa-miR-499a-3p hsa-miR-1252-5p
hsa-miR-3120-3p hsa-miR-568 hsa-miR-128-3p hsa-miR-424-3p hsa-miR-411-3p hsa-miR-132-3p hsa-miR-505-3p hsa-miR-4276 hsa-miR-1297 hsa-miR-508-3p hsa-miR-3149 hsa-miR-182-3p hsa-miR-520g-3p hsa-miR-369-3p hsa-miR-3152-3p hsa-miR-19b-2-5p hsa-miR-496 hsa-miR-19b-1-5p hsa-miR-548o-3p hsa-miR-552-3p hsa-miR-302b-3p hsa-miR-4255 hsa-miR-3143 hsa-miR-216a-3p hsa-miR-1207-3p
hsa-miR-1257 hsa-miR-26b-3p hsa-miR-140-3p hsa-miR-183-3p hsa-miR-106b-3p hsa-miR-130b-3p hsa-miR-548d-3p hsa-miR-335-3p hsa-miR-561-3p hsa-miR-382-3p hsa-miR-203a-3p hsa-miR-3133 hsa-miR-570-3p hsa-miR-3137 hsa-miR-454-3p hsa-miR-526b-3p hsa-miR-302a-3p hsa-miR-1225-3p hsa-miR-944 hsa-miR-584-5p hsa-miR-522-3p hsa-miR-2053 hsa-miR-624-3p hsa-miR-4302 hsa-miR-3161
hsa-miR-761 hsa-miR-5590-3p hsa-miR-539-5p hsa-miR-3128 hsa-miR-466 hsa-miR-520e-3p hsa-miR-1236-3p hsa-miR-599 hsa-miR-675-3p hsa-miR-302c-3p hsa-miR-216b-5p hsa-miR-567 hsa-miR-1305 hsa-miR-2909 hsa-miR-297 hsa-miR-135a-3p hsa-miR-520h hsa-miR-302d-3p hsa-miR-922 hsa-miR-1283 hsa-miR-30e-3p hsa-miR-548b-3p hsa-miR-607 hsa-miR-214-3p hsa-miR-143-3p
hsa-miR-16-1-3p hsa-miR-625-3p hsa-miR-219a-1-3p hsa-miR-520c-3p hsa-miR-3163 hsa-miR-3065-3p hsa-miR-34b-3p hsa-miR-101-3p hsa-miR-616-3p hsa-miR-520d-5p hsa-miR-603 hsa-miR-4291 hsa-miR-340-5p hsa-miR-365b-3p hsa-miR-199a-3p hsa-miR-767-3p hsa-miR-31-3p hsa-miR-409-3p hsa-miR-548e-3p hsa-miR-20b-3p hsa-miR-600 hsa-miR-362-3p hsa-miR-520f-3p hsa-miR-577 hsa-miR-548l
hsa-miR-186-3p hsa-miR-1279 hsa-miR-1324 hsa-miR-34a-3p hsa-miR-2115-3p hsa-miR-630 hsa-miR-139-3p hsa-miR-135b-5p hsa-miR-30a-3p hsa-miR-4259 hsa-miR-551b-3p hsa-miR-106a-3p hsa-miR-30d-3p hsa-miR-656-3p hsa-miR-548p hsa-miR-548k hsa-miR-582-3p hsa-miR-562 hsa-miR-19a-3p hsa-miR-889-3p hsa-miR-1183 hsa-miR-589-3p hsa-miR-26a-2-3p hsa-miR-3171 hsa-miR-936
hsa-miR-548t-5p hsa-miR-377-3p hsa-miR-592 hsa-miR-34c-5p hsa-miR-410-3p hsa-miR-27a-3p hsa-miR-340-3p hsa-miR-1323 hsa-miR-548x-3p hsa-miR-653-5p hsa-miR-488-3p hsa-miR-657 hsa-miR-1322 hsa-miR-497-3p hsa-miR-329-3p hsa-miR-100-3p hsa-miR-212-3p hsa-miR-382-5p hsa-miR-205-3p hsa-miR-3162-5p hsa-miR-126-3p hsa-miR-224-3p hsa-miR-383-5p hsa-miR-17-3p hsa-miR-92a-1-5p
hsa-miR-196a-3p hsa-miR-421 hsa-miR-548m hsa-miR-4307 hsa-miR-200c-3p hsa-miR-105-3p hsa-miR-185-3p hsa-miR-641 hsa-miR-1267

microRNA set: NCKAP1
